Organism: Rattus norvegicus
Source: Rat Genome Database disease ontology annotations
Evidence codes: ISO sequence orthology

Genes annotated directly (41):
- mt-Co3 (cytochrome c oxidase III, mitochondrial): ISO from ClinVar PMID:25741868
- Lama2 (laminin subunit alpha 2): ISO from ClinVar PMID:18700894
- Clcn4 (Cl-/H+ antiporter 4): ISO from ClinVar PMID:28492532
- Pten (phosphatase and tensin homolog): ISO from ClinVar PMID:21828076
- Pgk1 (phosphoglycerate kinase 1): ISO from ClinVar PMID:28492532
- Nsd2 (nuclear receptor binding SET domain protein 2): ISO from ClinVar PMID:25741868
- Pyroxd1 (pyridine nucleotide-disulphide oxidoreductase domain 1): ISO from ClinVar PMID:25741868
- Col2a1 (collagen type II alpha 1 chain): ISO from ClinVar PMID:17078022
- Cacna1s (calcium voltage-gated channel subunit alpha1 S): ISO from ClinVar PMID:25741868
- Acads (acyl-CoA dehydrogenase short chain): ISO from ClinVar PMID:25741868
- Slc2a1 (solute carrier family 2 member 1): ISO from ClinVar PMID:25741868
- Fgd4 (FYVE, RhoGEF and PH domain containing 4): ISO from ClinVar PMID:25741868
- Tango2 (transport and golgi organization 2 homolog): ISO from ClinVar PMID:25741868
- Alpl (alkaline phosphatase, biomineralization associated): ISO from ClinVar PMID:10332035
- Ptpn11 (protein tyrosine phosphatase, non-receptor type 11): ISO from ClinVar PMID:11704759
- Scaf4 (SR-related CTD-associated factor 4): ISO from ClinVar PMID:25741868
- Efemp1 (EGF-like fibulin extracellular matrix protein 1): ISO from ClinVar PMID:25741868
- Ano5 (anoctamin 5): ISO from ClinVar PMID:22336395
- Tgfb2 (transforming growth factor, beta 2): ISO from ClinVar PMID:25046559
- Xirp2 (xin actin-binding repeat containing 2): ISO from ClinVar PMID:25741868
- Gaa (alpha glucosidase): ISO from ClinVar PMID:11071489
- Col4a1 (collagen type IV alpha 1 chain): ISO from ClinVar PMID:17078022
- Ccdc78 (coiled-coil domain containing 78): ISO from ClinVar PMID:25741868
- Kcna1 (potassium voltage-gated channel subfamily A member 1): ISO from ClinVar PMID:28492532
- Scn9a (sodium voltage-gated channel alpha subunit 9): ISO from ClinVar PMID:19763161
- Ndufs4 (NADH:ubiquinone oxidoreductase subunit S4): ISO from ClinVar PMID:19107570
- Stt3a (STT3 oligosaccharyltransferase complex catalytic subunit A): ISO from ClinVar
- Hadha (hydroxyacyl-CoA dehydrogenase trifunctional multienzyme complex subunit alpha): ISO from ClinVar PMID:10352164
- Ush2a (usherin): ISO from ClinVar PMID:20507924
- Flnc (filamin C): ISO from ClinVar PMID:25741868
- Spop (speckle type BTB/POZ protein): ISO from ClinVar PMID:25741868
- Mefv (MEFV innate immunity regulator, pyrin): ISO from ClinVar PMID:22995991
- Sbf1 (SET binding factor 1): ISO from ClinVar PMID:25741868
- Ryr1 (ryanodine receptor 1): ISO from ClinVar PMID:24195946
- Ankrd11 (ankyrin repeat domain 11): ISO from ClinVar PMID:25741868
- Col5a1 (collagen type V alpha 1 chain): ISO from ClinVar PMID:25741868
- Myo18b (myosin XVIIIb): ISO from ClinVar PMID:25741868
- Tnxb (tenascin XB): ISO from ClinVar PMID:24088041
- Frmpd4 (FERM and PDZ domain containing 4): ISO from ClinVar
- Syne1 (spectrin repeat containing nuclear envelope protein 1): ISO from ClinVar PMID:25741868
- Rps6ka3 (ribosomal protein S6 kinase A3): ISO from ClinVar

Further genes annotated to more specific terms (3):
Dtna, Dmd, Mlip

Disease: Myalgia
Painful sensation in the muscles.
Identifier: DOID:9003760
Synonyms: Muscle Pain; Muscle Pains; Muscle Soreness; Muscle Tenderness
Parent terms: is a muscular disease; is a Musculoskeletal Pain
Child terms with annotated genes: Exertional Myalgia, Muscle Stiffness and Myoglobinuria (1); Myopathy with myalgia, increased serum creatine kinase, and with or without episodic rhabdomyolysis (2)
